# tnf/stress related signaling

Organism: Homo sapiens
Source: Harmonizome dataset Biocarta Pathways
Set type: pathway
Association: protein-pathway associations from curated pathways
Measurement: association by literature curation

Genes (23):
- JUN (Jun proto-oncogene, AP-1 transcription factor subunit)
- IKBKG (inhibitor of nuclear factor kappa B kinase regulatory subunit gamma)
- TNF (tumor necrosis factor)
- CASP2 (caspase 2)
- TRADD (TNFRSF1A associated via death domain)
- MAP3K1 (mitogen-activated protein kinase kinase kinase 1)
- RIPK1 (receptor interacting serine/threonine kinase 1)
- ATF1 (activating transcription factor 1)
- MAP2K4 (mitogen-activated protein kinase kinase 4)
- MAP2K6 (mitogen-activated protein kinase kinase 6)
- MAP4K2 (mitogen-activated protein kinase kinase kinase kinase 2)
- MAPK8 (mitogen-activated protein kinase 8)
- TANK (TRAF family member associated NFKB activator)
- MAPK14 (mitogen-activated protein kinase 14)
- MAP2K3 (mitogen-activated protein kinase kinase 3)
- TRAF2 (TNF receptor associated factor 2)
- CRADD (CARD and death domain containing adaptor protein)
- BAG4 (BAG cochaperone 4)
- CHUK (component of inhibitor of nuclear factor kappa B kinase complex)
- MAP2K7 (mitogen-activated protein kinase kinase 7)
- IKBKB (inhibitor of nuclear factor kappa B kinase subunit beta)
- TNFRSF1A (TNF receptor superfamily member 1A)
- MAP4K4 (mitogen-activated protein kinase kinase kinase kinase 4)

Link: http://cgap.nci.nih.gov/Pathways/BioCarta/h_stressPathway
